Organism: Schizosaccharomyces pombe
Source: PomBase single-locus phenotype annotations

Genes whose perturbation gives this phenotype (9):
- alp13 (Clr6 histone deacetylase complex, chromodomain subunit Alp13/Eaf3): alp13delta (deletion, Western blot assay) PMID:12773392; alp13delta (deletion, Western blot assay) PMID:23032292
- clr3 (class 2 histone deacetylase Clr3): clr3delta (deletion, Chromatin immunoprecipitation experiment) PMID:16079916; clr3delta (deletion, Western blot assay) PMID:11884604; clr3-735 (amino_acid_mutation, Not assayed or wild type, Western blot assay) PMID:12193658
- clr6 (class 1 histone deacetylase Clr6): clr6-1 (amino_acid_mutation, Not assayed or wild type, Chromatin immunoprecipitation experiment) PMID:16079916; clr6-1 (amino_acid_mutation, Not assayed or wild type, Western blot assay) PMID:11884604
- epe1 (Jmjc domain-containing protein Epe1): epe1+ (wild_type, Overexpression, Chromatin immunoprecipitation experiment) PMID:12773576
- hos2 (class 1 histone deacetylase Hos2): hos2delta (deletion, Chromatin immunoprecipitation experiment) PMID:16079916
- prw1 (histone chaperone, Clr6 and Rpd3L complex subunit Prw1): prw1delta (deletion, Western blot assay) PMID:12773392
- pst2 (Clr6 histone deacetylase complex subunit Pst2): pst2delta (deletion, Western blot assay) PMID:12773392
- set2 (histone lysine H3-K36 methyltransferase Set2): set2delta (deletion, Western blot assay) PMID:23032292
- sir2 (histone deacetylase, Sirtuin family, NAD-dependent Sir2): sir2delta (deletion, Chromatin immunoprecipitation experiment) PMID:16079916

Further genes annotated to more specific terms (17):
swi6, seb1, nc-pho1, spt6, mit1, clr1, atf1, sde2, clr4, pst1, cbp1, chp2, clr2, cph1, hrp3, pcr1, mst2

Phenotype: increased histone H3-K14 acetylation during vegetative growth
A cellular process phenotype observed in the vegetative growth phase of the life cycle in which acetylation of lysine at position 14 of histone H3 occurs to a greater extent than normal.
Identifier: FYPO:0005310
Parent terms: is a increased histone acetylation during vegetative growth; is a abnormal histone H3-K14 acetylation during vegetative growth
Child terms with annotated genes: increased histone H3-K14 acetylation at centromere outer repeat during vegetative growth (10); increased histone H3-K14 acetylation at telomere during vegetative growth (1); increased histone H3-K14 acetylation at protein coding gene during vegetative growth (6); increased histone H3-K14 acetylation at centromere inner repeat during vegetative growth (2); increased histone H3-K14 acetylation at centromere during vegetative growth (3); increased histone H3-K14 acetylation at silent mating-type cassette during vegetative growth (6); increased histone H3-K14 acetylation at rDNA during vegetative growth (2)
